Organism: Mus musculus
Source: UniBind robust binding sites (part 1 of 4)
Method: ChIP-seq peaks with a well-placed motif match, within 1000 bases of a transcription start site; from most of the collection's experiments

Genes with a site, most supported first (11455):
Nucleolin, ENSMUSG00000073627, Supv3l1, 4930507D05Rik, Dazap1, Cand1, Xpot, Cdk4, Snhg15, Snora9, Npm1, Rnf145, Larp1, Pemt, Timm9, 2700049A03Rik, Atxn3, Ercc6, Osgep, Apex1, Pvt1, ENSMUSG00000098998, Eif4g1, Riok2, Gm53028,
Ptprs, 1810055G02Rik, Gm36608, Pprc1, Rpp38, Hdgf, 1700113A16Rik, Ube2q1, 4632404H12Rik, Ciart, Adh5, Trmo, Ran, Gtf2ird2, 1600020E01Rik, Pcbp1, U2af2, Gm45133, Rps11, Rpl13a, Prmt3, Ubfd1, Ears2, Mrpl23, Lamp1,
Tfdp1, Chtf8, Pde4a, Ilf3, Rev1, Hspd1, Hspe1, Nop58, Cyp20a1, Atic, Tmem169, Pecr, Cnppd1, Retreg2, Bcl2, Gm27184, Tmem185b, ENSMUSG00000053925, Cnih3, Rmnd1, Dcph1, Ddx21, Gm47257, Sirt1, Slc19a1,
Sumo3, Gm49325, Ptbp1, E130317F20Rik, Mbd3, Kics2, Ppia, Tbrg4, Alkbh5, Shmt1, Eif4a1, Tada2a, ENSMUSG00000098943, ENSMUSG00000105025, Rpl19, Nr1d1, Wipf2, Odad4, Stat3, G6pc3, Tanc2, Tex2, Nol11, Arsg, Slc16a6,
Usp36, Ntsr2, Bcap29, Wdr89, Gtf2a1, Sfxn1, Snx18, Nr1d2, Pbrm1, Gnl3, Pip4p1, Kctd9, Cdca2, Akap11, Mir17hg, Ubr5, Gm49312, Foxred2, Tef, Septin3, Gramd4, Espl1, Gm49479, Hnrnpa1, Ubald1,
Riox2, D16Ertd472e, Amdhd2, Gm17382, Cuta, Brd2, H2-DMa, Slc35b2, Dnph1, Ankrd12, Wdr43, ENSMUSG00000117637, Fam98a, Arhgap12, Diaph1, Tmed7, Eif1a, Prelid3a, Smarca2, Otud1, Spout1, Nup188, Dolk, Ino80, Serf2,
Shc4, Eid1, Polr1b, Slc20a1, Gm56350, Nop56, Snx5, Mgme1, Sox12, Top1, Pard6b, Mfsd1, Wars2, Zzz3, Tomm5, Kdm4c, ENSMUSG00000085482, Cc2d1b, Gm12743, Zmym6, Stmn1, ENSMUSG00000092812, Srm, Cfap74, Fam185a,
Ccdc146, Fbxl5, Gm43182, Nudt9, Gm43545, Eif4h, Snx8, Brat1, Ap5z1, Slc7a1, Gm42791, 5930430L01Rik, Hmgb1, Rybp, Ybx3, Ccdc9, Calm3, Dyrk1b, Hnrnpl, Dpf1, 1700020L13Rik, Wdr62, Gm12758, ENSMUSG00000086526, Gm15545,
Prmt1, Bax, Ldha, Fancf, Hikeshi, Polr3e, Sbk1, Fgfr2, Ctbp2, 9430038I01Rik, Mcoln1, Dctd, Naf1, Ssbp4, Cfdp1, Taf1c, Taf5l, Ntpcr, Tarbp1, Smco4, Qtrt1, Gm16853, Lingo1, Nptn, Pkm,
Zfp280d, Gm27253, Gm47430, Irak1bp1, Ube3d, Dnajc13, Rbm15b, Ifrd2, Gm16343, Impdh2, Stt3b, Cmc1, Gm17399, Rpl14, Morf4l2, BC065397, Rragb, Lypla1, Gm37988, ENSMUSG00000097797, Rrs1, Mybl1, Sgk3, Snhg6, Cspp1,
Arfgef1, Slco5a1, Ncoa2, Tram1, Lactb2, Terf1, Rpl7, Ube2w, Gm38342, Tmem70, Kcnq5, ENSMUSG00000102766, Smap1, Lmbrd1, Phf3, Ptp4a1, Rab23, Bag2, Zfp451, Dst, Bend6, Imp4, Vma22, Fam168b, Hs6st1,
Kansl3, Lman2l, Cnnm4, Cnnm3, Sema4c, Actr1b, Tsga10, Gm26805, Eif5b, Txndc9, Lonrf2, Chst10, Rpl31, Rnf149, ENSMUSG00000041878, Tgfbrap1, Nck2, Tex30, Poglut2, Bivm, Wdr75, Nabp1, Gm31812, Stat1, Gls,
Nab1, Stk17b, Sf3b1, Coq10b, ENSMUSG00000103030, Mars2, 1700066M21Rik, 4930558J18Rik, Sgo2a, Fzd7, Bmpr2, Fam117b, Wdr12, Abi2, Ino80d, Ino80dos, Klf7, Creb1, Mettl21a, Gm28982, Kansl1l, Ikzf2, Bard1, Mreg, ENSMUSG00000093843,
Igfbp2, Arpc2, Tmbim1, Cnot9, Usp37, Ttll4, Abcb6, Ankzf1, Atg9a, Dnpep, Obsl1, Wdfy1, Mrpl44, Cul3, Irs1, Agfg1, ENSMUSG00000093782, Armc9, Dis3l2, Atg16l1, Dgkd, Usp40, Hjurp, Agap1, Cops8,
Lrrfip1, Ilkap, Ift54, Hdac4, Rnpepl1, 5033417F24Rik, Capn10, Sned1, Pask, Ppp1r7, Hdlbp, Septin2, Sept2, Bok, Dtymk, Ing5, Pam, Zcchc2, Gm7160, Kdsr, Tsn, Gli2, Ptpn4, Ddx18, Actr3,
Ccnt2, 2900009J06Rik, Ubxn4, Mcm6, Dyrk3, Srgap2, Fam72a, Slc41a1, Nucks1, Elk4, Lemd1, Nuak2, Tmcc2, Ppp1r15b, Gm26616, Adipor1, Klhl12, Gm37935, Rabif, Ube2t, Timm17a, Tmem9, Ddx59, 9230116N13Rik, Dennd1b,
Gm37045, Zbtb41, Aspm, Cdc73, Uchl5, Ro60, Gm29170, Rgs2, Ivns1abp, ENSMUSG00000100954, Swt1, Trmt1l, 1700025G04Rik, Tsen15, Rgl1, Gm38009, Lamc1, Dhx9, Glul, Teddm2, Mir8114, Gm9530, Acbd6, Tor1aip1, Tor1aip2,
Abl2, Ralgps2, ENSMUSG00000101905, Cacybp, 4933417C20Rik, Rc3h1, Prdx6, Suco, Prrc2c, Slc19a2, Sft2d2, Creg1, Pou2f1, Gm26665, Tada1, Fam78b, Gm16701, ENSMUSG00000102548, Tmco1, Atf6, Dusp12, Gm26620, Pfdn2, Nit1, Igsf9,
Opn3, Chml, Akt3, Cox20, ENSMUSG00000086350, Cdc42bpa, Coq8a, Parp1, Gm38293, H3f3a, H3f3aos, Nvl, Cnih4, Wdr26, Lbr, Enah, Degs1, Trp53bp2, ENSMUSG00000073482, ENSMUSG00000102234, Susd4, Rab3gap2, Eprs1, ENSMUSG00000097261, Lyplal1,
Kctd3, Cenpf, Smyd2, Angel2, Tatdn3, Nsl1, D730003I15Rik, Pacc1, Ppp2r5a, Ints7, Dtl, Slc30a1, 1700034H15Rik, A730013G03Rik, Utp25, A130010J15Rik, A330023F24Rik, Gm16897, Cr1l, Mthfd1l, Zbtb2, Syne1, Fbxo5, Lrp11, Lats1,
Ppil4, Ginm1, Tab2, Fbxo30, ENSMUSG00000097007, Epm2a, Utrn, Ltv1, Cited2, Reps1, Tnfaip3, Pex7, Map7, Bclaf1, ENSMUSG00000069713, Ahi1, Sgk1, Tbpl1, LOC139637970, Rps12, Gm23130, Ptprk, Echdc1, ENSMUSG00000110830, Rnf146,
Gm30698, Cenpw, Trmt11, Tpd52l1, Nkain2, Rwdd1, Hdac2, Rev3l, Traf3ip2os1, Mfsd4b3-ps, Rpf2, Gtf3c6, ENSMUSG00000065870, Snord3a, Cdk19, ENSMUSG00000038491, Cep57l1, Sesn1, Ostm1, Sobp, 9030612E09Rik, Bend3, Qrsl1, Rtn4ip1, Atg5,
Prep, Ascc3, Nus1, Asf1a, Mcm9, Serinc1, Gcc2, Lims1, Ranbp2, Sh3rf3, ENSMUSG00000055958, Septin10, Sowahc, Dnajb12, Anapc16, Ascc1, Eif4ebp2, Lrrc20, D830039M14Rik, Ppa1, Tysnd1, Ddx50, Ccar1, Slc25a16, Dna2,
Hnrnph3, Pbld2, Atoh7, Herc4, ENSMUSG00000045391, Ctnna3, Reep3, Ado, Zfp365, Ccdc6, ENSMUSG00000037747, Tfam, Cisd1, Ipmk, Gnaz, Snrpd3, Gucd1, Cabin1, Mif, Derl3, Smarcb1, Chchd10, Lss, Pcbp3, Pofut2,
Gm10941, Adarb1, Ube2g2, Lrrc3, Cfap410, Gatd3a, Trappc10, Rrp1, Pdxk, Hacl2, Mier2, Shc2, Gm47163, Tpgs1, Cdc34, Bsg, Gm25794, Polrmt, Rnf126, Palm, Polr2e, Atp5f1d, Midn, Cirbp, Pwwp3a,
Mex3d, Tcf3, Klf16, Csnk1g2, Btbd2, Mknk2, Mob3a, Izumo4, Sf3a2, Plekhj1, Sppl2b, Lsm7, Timm13, Sgta, Thop1, Zbtb7a, Pias4, Zfr2, Apba3, Mrpl54, Pip5k1c, Fzr1, Dohh, Celf5, Tle6,
AU041133, ENSMUSG00000112110, Uqcc6, Hcfc2, Nfyb, 1700028I16Rik, Txnrd1, Gm38560, Nopchap1, Washc4, Fhl4, Tmem263, Cry1, Pwp1, Fbxo7, ENSMUSG00000097692, 1810014B01Rik, ENSMUSG00000054027, Nup37, Parpbp, Gnptab, Utp20, Ikbip, Apaf1, Tmpo,
Cdk17, Amdhd1, Ccdc38, Snrpf, 4933408J17Rik, Usp44, Metap2, Nr2c1, Cep83, Cep83os, Ube2n, Nudt4, Eea1, Atp2b1, Slc6a15, Ccdc59, Mettl25, Ppp1r12a, E2f7, Csrp2, Osbpl8, Nap1l1, Phlda1, Tbc1d15, Rab21,
ENSMUSG00000112301, Thap2, Zfc3h1, Cct2, Yeats4, Gm48772, Cpsf6, Mdm2, Slc35e3, Nup107, Saxo6, Helb, Llph, Lemd3, Gns, Rassf3, Tbk1, Rxylt1, Mirlet7i, ENSMUSG00000112237, Atp23, Tsfm, Mettl1, Eef1akmt3, Arhgef25,
Ddit3, ENSMUSG00000092384, LOC139637967, Mars1, Naca, Ptges3, Gls2, Spryd4, Timeless, Coq10a, Esyt1, Gm29585, Pa2g4, Cd63, Drg1, Patz1, Osbp2, Slc35e4, Sf3a1, Ccdc157, Castor1, Nf2, Nefh, Ewsr1, Rhbdd3,
Kremen1, Xbp1, Mrps24, Urgcp, Ube2d-ps, Pold2, Nudcd3, A730071L15Rik, H2az2, ENSMUSG00000086839, Purb, Igfbp3, Tns3, Zpbp, Fignl1, Ppp3r1, Etaa1, ENSMUSG00000086468, Actr2, Rab1a, Cep68, Slc1a4, Sertad2, Lgalsl, Vps54,
Ugp2, Tmem17, Cct4, ENSMUSG00000085665, Ahsa2, 1700030C12Rik, Gm47279, ENSMUSG00000032985, Fancl, Pnpt1, Ppp4r3b, Rps27a, Clhc1, Rtn4, Sptbn1, Gm8098, Stc2, Nprl3, Ubtd2, Stk10, Pank3, Rars1, Wwc1, Mat2b, Nudcd2,
Hmmr, Pwwp2a, Clint1, Lsm11, Thg1l, Adam19, Zfp62, Mgat1, Cnot6, Gfpt2, Rasgef1c, Rnf130, Mgat4b, Gm26542, Maml1, Canx, Hnrnph1, Rufy1, Clk4, Msantd5l, Phykpl, Hnrnpab, Nhp2, Rmnd5b, N4bp3,
D930048N14Rik, Sec24a, Jade2, Xtbd1, Ube2b, Gm12204, Ppp2ca, ENSMUSG00000093006, Skp1, Vdac1, Aff4, Uqcrq, Rad50, Fnip1, Rapgef6, Cdc42se2, Hint1, G3bp1, Zfp672, ENSMUSG00000087347, Sh3bp5l, Rnf187, Iba57, Guk1, 2310033P09Rik,
ENSMUSG00000072898, Arf1, Wnt9a, Pld6, Flcn, ENSMUSG00000087249, Cops3, Nt5m, Rai1, Gid4, Atpaf2, Mief2, Mir5100, Tmem11, Natd1, Map2k3, Map2k3os, Usp22, Aldh3a2, Mapk7, Epn2, Ulk2, Zswim7, Ttc19, Pigl,
Ncor1, Cenpv, Ubb, ENSMUSG00000087120, Snord49b, Snord49a, 2410006H16Rik, Lrrc75a, Mmgt2, Tvp23b, Elac2, Map2k4, Rpl26, Pfas, Aurkb, Tmem107, Per1, Cntrob, Trappc1, Rnf227, Senp3, Tnfsf13os, Polr2a, Nlgn2, Plscr3,
Pelp1, Dhx33, Med31, 4930563E22Rik, Smtnl2, Mybbp1a, Ube2g1, Cluh, Pafah1b1, Mnt, Tsr1, Srr, Smg6, Dph1, Wdr81, Pitpna, Myo1c, Tlcd3a, Glod4, Mrm3, Blmh, Nsrp1, Mir423, Trp53i13, Taok1,
Myo18a, Phf12, Dhrs13, Dhrs13os, Traf4, Tlcd1, Mir7653, Rpl23a, ENSMUSG00000065676, Rab34, Bltp2, Slc46a1, Ift20, Tnfaip1, Tmem97, Ccnq, Lyrm9, Rab11fip4, Mir193a, Suz12, Crlf3, Tefm, Cdk5r1, Nle1, Taf15,
Heatr6, Synrg, Aatf, Mrm1, Dhrs11, 4930502E09Rik, Ggnbp2, Myo19, Pigw, Usp32, Appbp2, Appbp2os, Ppm1d, Tbx2, 2610027K06Rik, Med13, Rnft1, Dhx40, ENSMUSG00000099291, ENSMUSG00000104856, Srsf1, Gm11508, Hlf, Utp18, Mbtd1,
Nme2, Nme1, Nme1-nme2, Spag9, Tob1, Luc7l3, Ankrd40, Rsad1, Xylt2, Gm11542, Phospho1, Ube2z, Nfe2l1, Cdk5rap3, D030028A08Rik, Tbkbp1, Kpnb1, Npepps, Gm11592, Socs7, Epop, Cisd3, Pcgf2, Pip4k2b, Mir8102,
Snora21, Rpl23, Fbxo47, Gm11630, Cacnb1, Gm11629, Cdk12, Mien1, Gm12352, Zpbp2, Psmd3, ENSMUSG00000085955, Gjd3, Top2a, Igfbp4, Smarce1, Eif1, P3h4, Klhl10, Nt5c3b, Klhl11, Naglu, Ezh1, Ramp2, Psme3,
Aarsd1, Vat1, Rnd2, Etv4, Dusp3, Cfap97d1, Ubtf, Slc25a39, Gpatch8, Ccdc43, Gjc1, C1ql1, Dcakd, Hexim2, Map3k14, ENSMUSG00000078635, Arhgap27, Nsf, Kansl1, Kcnh6, Taco1, ENSMUSG00000085255, Ddx42, Ccdc47, Smarcd2,
Snord104, Gm22711, ENSMUSG00000105884, Polg2, Smurf2, ENSMUSG00000099125, Kpna2, 1810010H24Rik, Bptf, Pitpnc1, Helz, ENSMUSG00000059706, Prkca, Rgs9, Gna13, Gm11696, Prkar1a, Mtnap1, Vcf1, Nt5c, Jpt1, Sumo2, Tsen54, Galk1, Trim65,
Ubald2, Jmjd6, Mettl23, Srsf2, Snhg20, ENSMUSG00000088529, Mir6516, Sec14l1, Septin9, Tnrc6c, Birc5, Ccdc40, Tbc1d16, Eif4a3, Sgsh, Slc26a11, Rptor, Chmp6, ENSMUSG00000043993, 0610009L18Rik, Actg1, Hgs, Arl16, Mrpl12, Mcrip1,
P4hb, Arhgdia, ENSMUSG00000102881, Alyref, Anapc11, Pcyt2, Mafg, Pycr1, Aspscr1, Rac3, Gps1, Rfng, Fasn, Ogfod3, Hexd, Foxk2, Wdr45b, Qtgal, Rab10os, Rab10, Asxl2, 1110002L01Rik, Dnmt3a, Dnajc27, Itsn2,
Gm3625, Pfn4, Fam228b, Ubxn2a, Ldah, Pum2, Sdc1, ENSMUSG00000096940, Laptm4a, Ttc32, Rdh14, Smc6, Gen1, Ddx1, Lpin1, Greb1, Rock2, Pdia6, Odc1, Gm22748, ENSMUSG00000069755, 3110053B16Rik, Iah1, Ywhaq, Gm4419,
Klf11, Rrm2, Kidins220, ENSMUSG00000113774, Rnf144a, Mir6538, Rnaseh1, Myt1l, Hbp1, Prkar2b, Nampt, Sypl1, 4933406C10Rik, Atxn7l1, F730043M19Rik, Snx13, Bzw2, Ankmy2, Arl4a, Arl4aos, Ifrd1, Gm7008, Mir1938, Immp2l, Prkd1,
G2e3, Strn3, Ap4s1, Hectd1, Heatr5a, Dtd2, Arhgap5, Cfl2, ENSMUSG00000113209, Baz1a, Gm20403, Ralgapa1, ENSMUSG00000046747, ENSMUSG00000092949, Mipol1, Prps1l3, Pnn, Mia2, Fbxo33, Klhl28, Togaram1, Prpf39, Rps29, ENSMUSG00000099021, ENSMUSG00000105788,
ENSMUSG00000106279, Klhdc2, Arf6, ENSMUSG00000052673, Vcpkmt, L2hgdh, Dmac2l, Atl1, Map4k5, Nin, Frmd6, ENSMUSG00000113900, Arid4a, 3110056K07Rik, Daam1, Gpr135, L3hypdh, Jkamp, Pcnx4, Ppm1a, Hif1a, ENSMUSG00000087700, Zbtb1, Plekhg3, Mir5135,
Max, Fut8, ENSMUSG00000112150, Gphn, Gm48226, Pals1, Rdh11, Zfp36l1, ENSMUSG00000097729, Actn1, Gm47766, Erh, Slc39a9, Gm26796, Susd6, Gm47941, Srsf5, ENSMUSG00000112880, Smoc1, Sipa1l1, Gm48242, Psen1, Riox1, Gm26571, Mideas,
Entpd5, Bbof1, Dlst, Tmed10, Gm47819, Esrrb, Angel1, Irf2bpl, Cipc, Gstz1, Pomt2, Slirp, ENSMUSG00000079036, Snw1, Galc, Gm47439, Zc3h14, Eml5, Psmc1, Gm10433, Gm48296, Calm1, Ttc7b, Ccdc88c, D130020L05Rik,
Cpsf2, Ndufb1, Golga5, Itpk1, Lyset, Moap1, Btbd7, Prima1, Clmn, Syne3, Glrx5, ENSMUSG00000113722, Papola, Ccdc85c, Cyp46a1, Evl, Yy1, Gm34220, Slc25a29, Begain, ENSMUSG00000113361, Tecpr2, Cinp, Cdc42bpb, Eif5,
Mark3, 2810029C07Rik, Trmt61a, Coa8, Bag5, Gm15996, Ppp1r13b, Tmem179, Siva1, ENSMUSG00000103898, Cdca4, Brf1, 9230104M06Rik, Pacs2, Dync2i1, Esyt2, Ncapg2, D430020J02Rik, Cdca7l, Gdi2, Pitrm1, Pfkp, Idi1, Gm48574, Gtpbp4,
Dip2c, Ryr2, Actn2, Ero1b, B3galnt2, Gli3, ENSMUSG00000097806, Cdk13, Trim27, Zkscan8, Carmil1, Acot13, Tdp2, Sox4, E2f3, Exoc2, ENSMUSG00000056257, Wrnip1, D930007J09Rik, Prpf4b, ENSMUSG00000113170, Cdyl, Ssr1, Txndc5, Eef1e1,
Gm47061, Elovl2, Tmem170b, Tbc1d7, Nol7, Ranbp9, Mcur1, Gm33195, Gm47781, Nup153, Nhlrc1, Dek, ENSMUSG00000114681, ENSMUSG00000097375, Cenpp, Nol8, Spin1, Secisbp2, Gadd45g, Ror2, Simc1, 4833439L19Rik, Rnf44, Zfp346, Nsd1,
Rab24, Ddx41, ENSMUSG00000114633, Tmed9, B230219D22Rik, Pcbd2, Macroh2a1, Smad5, ENSMUSG00000098328, ENSMUSG00000098614, ENSMUSG00000098732, Hnrnpa0, Ubqln1, Gkap1, Hnrnpk, Rmi1, Ntrk2, ENSMUSG00000021557, ENSMUSG00000114526, Gas1, Gm48488, Dapk1, Fancc, ENSMUSG00000102282, Ercc6l2,
Zfp367, Gm47513, Ctsl, Ptdss1, Mterf3, Tent4a, Srd5a1, Nsun2, Lpcat1, Clptm1l, Trip13, Brd9, Erap1, Rhobtb3, Arrdc3, ENSMUSG00000089827, Cetn3, ENSMUSG00000097793, ENSMUSG00000050334, ENSMUSG00000089940, Atg10, Msh3, Dhfr, Zfyve16, Mtx3,
Tent2, Jmy, Wdr41, Zbed3, ENSMUSG00000100475, Enc1, Ankra2, Utp15, Btf3, Gm9828, Fcho2, Ptcd2, Mrps27, Kdg4, Slc30a5, Srek1, Nln, Sgtb, ENSMUSG00000042590, Dimt1, Kif2a, 3830408C21Rik, Zswim6, Smim15, Pde4d,
Mir1904, Rab3c, Gpbp1, Pelo, Gm10734, Paip1, Pxk, Pdhb, Kctd6, Atxn7, Il3ra, Slc4a7, Oxsm, Top2b, Gm48163, Ube2e2, Saysd1, Kcnk5, Ppp3cb, 1810062O18Rik, Pofut4, Chchd1, ENSMUSG00000097577, Camk2g, Gm30108,
Ap3m1, Adk, Kat6b, Vdac2, Comtd1, A430057M04Rik, Kcnma1, Gm32307, Ppif, Dennd6a, Appl1, Tasor, Erc2, Dcp1a, Tkt, Sfmbt1, Nek4, Glt8d1, Spcs1, Nt5dc2, Nisch, Bap1, Phf7, Capn7, Mettl6,
Ankrd28, Ncoa4, Ogdhl, Mapk8, Glud1, Shld2, Bmpr1a, Wapl, ENSMUSG00000115007, Ghitm, Prxl2a, Ero1a, Gnpnat1, Ddhd1, Mir5131, Cnih1, Gm48933, Gmfb, Mapk1ip1l, ENSMUSG00000114977, Fbxo34, Ktn1, Ap5m1, Exoc5, Naa30,
Zfp219, Gm49086, Supt16, ENSMUSG00000097533, Mrpl52, Prmt5, Haus4, Ppp1r3e, Pabpn1, Dcaf11, ENSMUSG00000053588, Psme1, Ipo4, Tinf2, Gm49067, Dhrs1, Nop9, Mphosph8, Btf3-ps18, Gja3, Ift88, Il17d, Xpo4, Sap18, Mir3077,
Zdhhc20, Micu2, ENSMUSG00000097303, Rcbtb1, Spata13, Mipep, Mipepos, Sacs, Kpna3, Spryd7, Dleu2, ENSMUSG00000097997, ENSMUSG00000098626, Gm37820, Ints6, Fdft1, Pinx1, Sox7, Fzd3, Trim35, 1700001G11Rik, R3hcc1, Rhobtb2, Ccar2, Slc39a14,
Polr3d, Mir320, Fhip2b, Dmtn, Xpo7, Rcbtb2, Rb1, Lrch1, Cog3, Tpt1, Gm4285, Gtf2f2, Gpalpp1, Nufip1, Tsc22d1, Dgkh, Naa16, Wbp4, Elf1, Tdrd3, Bora, Mzt1, Pibf1, Dis3, Klf5,
Cln5, Fbxl3, Pou4f1, Obi1, Spry2, Gpr180, Abcc4, Ipo5, Stk24, Dock9, Ubac2, ENSMUSG00000102112, Tm9sf2, ENSMUSG00000085615, Clybl, Zic2, 2610035F20Rik, Ggact, 4930594M22Rik, Ghr, Rimoc1, Gm2093, Oxct1, ENSMUSG00000087221, Rpl37,
Ttc33, ENSMUSG00000087532, Rictor, Lifr, Wdr70, Nadk2, Lmbrd2, Skp2, Dnajc21, Brix1, Rad1, Rai14, 4930556M19Rik, Tars1, Npr3, Zfr, Mtmr12, Drosha, 6030458C11Rik, Otulin, Ctnnd2, Dap, Marchf6, Cct5, Atpsckmt,
Mtdh, Rpl30, ENSMUSG00000115685, Rida, Pop1, Vps13b, Pabpc1, Ywhaz, Gm34529, Zfp706, Gm26766, Klf10, Azin1, Gm49077, Atp6v1c1, Slc25a32, Dcaf13, Rims2, Lrp12, Oxr1, ENSMUSG00000097232, Eif3e, Eny2, Nudcd1, Ebag9,
Sybu, Eif3h, Utp23, Aard, Med30, Ext1, Dscc1, Deptor, Mtbp, Mrpl13, Has2os, Zhx2, 9130401M01Rik, Atad2, Fam91a1, Tmem65, Rnf139, Gm49356, Mtss1, Sqle, Washc5, Nsmce2, Trib1, ENSMUSG00000097493, Cyrib,
Asap1, Kcnq3, Phf20l1, Ndrg1, ENSMUSG00000091412, St3gal1, Zfat, ENSMUSG00000093387, Peg13, Chrac1, Ago2, Ptk2, Gm49066, Ptp4a3, Top1mt, Zc3h3, Eef1d, Tigd5, Zfp623, Ccdc166, Sack1h, Iqank1, Scrib, Puf60, Plec,
Gpaa1, Cyc1, Hgh1, Fbxl6, Slc52a2, Adck5, Cpsf1, C030006K11Rik, Arhgap39, Rpl8, Myh9, Eif3d, Kctd17, Cdc42ep1, ENSMUSG00000084864, Pdxp, Nol12, Gcat, Polr2f, 1700088E04Rik, Pla2g6, Kcnj4, Kdelr3, Josd1, Gtpbp1,
Sun2, Gm16576, Cbx6, Npcd, ENSMUSG00000116125, Syngr1, Atf4, Rps19bp1, Adsl, Xpnpep3, St13, Rbx1, Rangap1, Gm17597, Aco2, Phf5a, Polr3h, Pmm1, Xrcc6, Desi1, Snu13, Ccdc134, Srebf2, Cenpm, Ndufa6,
Gm20324, Rrp7a, ENSMUSG00000075511, Mcat, Ttll12, Nup50, Siral2, Trmu, Gm49548, Tafa5, Zbed4, Pim3, Panx2, Mapk11, Plxnb2, Dennd6b, Ncaph2, Lmf2, Sco2, Shank3, Yaf2, Prickle1, Ano6, Scaf11, Slc38a1,
Slc38a2, Gm38144, Rpap3, Rapgef3, Tmem106c, Kansl2, Ddx23, Arf3, Gm49437, ENSMUSG00000116506, ENSMUSG00000116223, Tuba1b, Spats2, Prpf40b, Smarcd1, Cox14, Cers5, Atf1, Slc11a2, Gm5475, Slc4a8, Tamalin, A330009N23Rik, Nr4a1, Eif4b,
Zfp740, Slc61a1, Pfdn5, Pcbp2, Map3k12, ENSMUSG00000052414, Atf7, Atp5mc2, Mir688, Zfp597, Trap1, Adcy9, Tfap4, Cdip1, Nudt16l1, Gm16861, Anks3, Dnaaf8, Glyr1, Ubn1, Nagpa, Alg1, Eef2kmt, Mettl22, Pmm2,
Tmem186, Usp7, Hapstr1, Rmi2, Snn, Zc3h7a, Rsl1d1, 2610020C07Rik, Gspt1, Mir1945, Parn, Bfar, Pphln1-ps1, Rrn3, Mpv17l, Pdxdc1, Marf1, Mir484, Abcc1, Ube2v2, Yars2, Ppm1f, Mapk1, Ypel1, Sdf2l1,
Ccdc116, Ydjc, Rimbp3, Hic2, Gm49573, Snap29, Pi4ka, Crkl, Thap7, Gm49785, Klhl24, Yeats2, Parl, Abcc5, Eif2b5, Camk2n2, Ece2, Polr2h, Map3k13, 1300002E11Rik, Tmem41a, Igf2bp2, Tra2b, Gm15651, Dnajb11,
Tbccd1, Eif4a2, Rfc4, ENSMUSG00000116733, P3h2, Il1rap, Ccdc50, Mb21d2, Atp13a3, Xxylt1, Bdh1, Gm15743, Dlg1, Ncbp2, Ncbp2as2, Senp5, Pak2, Wdr53, Fbxo45, Ubxn7, Pcyt1a, Tfrc, Rubcn, Fyttd1, Lrch3,
Lmln, Snx4, Zfp148, 1700007L15Rik, Pdia5, Slc49a4, Fam162a, Mix23, Iqcb1, Eaf2, Lrrc58, Gsk3b, Adprh, ENSMUSG00000097576, Poglut1, B4galt4, Gramd1c, Naa50, Atp6v1a, Spice1, Rmp64, Atg3, Slc35a5, Abhd10, Cip2a,
Dzip3, Cd47, Bbx, Nfkbiz, Zbtb11, Pcnp, Trmt10c, Tomm70a, Nit2, ENSMUSG00000097876, Cmss1, Arl6, 4930547E14Rik, Gbe1, Robo1, Btg3, Mir155hg, Mrpl39, Jam2, Gabpa, Atp5pf, Hemk2, Rwdd2b, Usp16, Bach1,
Sod1, Scaf4, Hunk, Mis18a, Cfap298, ENSMUSG00000116607, Synj1, Paxbp1, 4931406G06Rik, Ifnar1, Son, Gart, Donson, Gm10785, Cryzl1, Morc3, ENSMUSG00000116927, Chaf1b, Zbtb21, Scaf8, Gm21926, Arid1b, Serac1, Gtf2h5, Tulp4,
Ezr, Cep43, Qki, Mrpl18, Tcp1, Wtap, Afdn, Tcte2, Gm49936, Wdr27, 1600012H06Rik, Pdcd2, Ppp2r1a, Gm49761, Zfp53, Zfp213, Pkmyt1, Srrm2, Tbc1d24, Abca3, Abca17, Eci1, E4f1, Pgp, Pkd1,
Tsc2, Nthl1, Zfp598, Noxo1, Gfer, Tbl3, Rps2, Snora64, Snora78, ENSMUSG00000090101, Hagh, Fahd1, Jpt2, Ift140, Cramp1, Telo2, Uqcc4, Ube2i, Cacna1h, Lmf1, Stub1, Rhot2, Mcrip2, Mettl26, Pigq,
Capn15, 1700022N22Rik, Nme4, Axin1, Arhgdig, Luc7l, Dusp1, Ergic1, Atp6v0e, Crebrf, Kifc5b, Zbtb9, Gm50253, Itpr3, Uqcc2, Lemd2, Rpl10a, Gm49889, Mtch1, Rnf8, ENSMUSG00000098374, ENSMUSG00000117376, Cmtr1, Ccdc167, ENSMUSG00000117434,
Zfand3, Gm50019, Btbd9, Gm50240, Glo1, Wdr4, Gm50103, Cbs, U2af1, Hsf2bp, Rrp1b, Notch3, Brd4, Gm26549, Akap8, Akap8l, Wiz, C2, Zbtb12, Ehmt2, Vars1, Cd2ap, Supt3, Hsp90ab1, Slc29a1,
F630040K05Rik, Vegfa, Mrps18a, Polh, Xpo5, Polr1c, Yipf3, Lrrc73, Abcc10, Zfp318, Cul9, Cul7, Mea1, Klhdc3, Cnpy3, Pex39, Tbcc, Taf8, Gm20517, Bysl, Med20, Frs3, Gm21981, Tfeb, Foxp4,
Tbc1d5, Rab5a, Sgo1, Mpnd, Sh3gl1, Ubxn6, Mydgf, Uhrf1, Lonp1, Ranbp3, Vmac, Nrtn, Dus3l, Mllt1, Clpp, Khsrp, Fbxl17, Man2a1, Vapa, Ralbp1, Ndufv2, Washc1, Rab12, Arhgap28, ENSMUSG00000073374,
Akain1, ENSMUSG00000096988, Tgif1, Gm9320, Spdya, Spdyaos, Clip4, Ehd3, Memo1, Dpy30, Spast, Birc6, Strn, Cebpzos, Cebpz, Ndufaf7, Prkd3, Cdc42ep3, Gm17315, Atl2, Srsf7, Ttc39d, Thumpd2, Eml4, Zfp36l2,
Thada, Lrpprc, Mcfd2, Calm2, Epcam, Kcnk12, Msh6, Foxn2, Nrxn1, Mettl4, 2700099C18Rik, Svil, Zfp438, Kif5b, ENSMUSG00000117519, Epc1, Mir1893, Gm28529, Rab18, Ccny, Thoc1, Usp14, Esco1, Snrpd1, Mib1,
Rbbp8, Gm50069, Gprasp3, Rmc1, Ankrd29, Osbpl1a, Ss18, Taf4b, Rnf138, Mapre2, ENSMUSG00000086287, Zfp24, Rprd1a, Slc39a6, Elp2, Iws1, Map3k2, Wdr36, Nrep, Gm10549, Egr1, Hspa9, Ctnna1, Snhg4, Matr3,
ENSMUSG00000118358, Pura, Ankhd1, Slc35a4, Apbb3, Wdr55, BC037039, Gnpda1, Nr3c1, Tcerg1, Dpysl3, Trim36, ENSMUSG00000103616, Commd10, ENSMUSG00000117588, Dtwd2, Gm16283, Srfbp1, Lmnb1, Prrc1, Slc12a2, Isoc1, Tcof1, Hmgxb3, Slc26a2,
Pcyox1l, Grpel2, 1500015A07Rik, Txnl1, Malt1, Zfp532, ENSMUSG00000117992, Sec11c, Gnal, Impa2, Afg3l2, Seh1l, Gm26910, Rnmt, Mims1, Poli, Mex3c, Smad4, Acaa2, ENSMUSG00000088689, Gm23119, Rpl17, Gm23301, Snord58b, Dym,
Zbtb7c, Smad2, Ark2c, Ark2n, ENSMUSG00000056682, Epg5, Adnp2, Rbfa, Naa12, Txnl4a, Slc66a2, Ctdp1, Gm50209, Fbxo15, Tesmin, Kmt5b, Chka, ENSMUSG00000082848, ENSMUSG00000024869, Gm16312, Nudt8, 4833408A19Rik, Lrfn4, Rbm4b, Rbm14,
Gm21992, B4gat1, Gm50388, Klc2, ENSMUSG00000117710, Pacs1, Eif1ad, Banf1, Drap1, AI837181, Cfl1, Kat5, Rela, Malat1, Mrpl49, Fau, Sac3d1, Arl2, Ehd1, Gm14963, Sf1, Prdx5, Trmt112, Fkbp2, Macrod1,
Naa40, Rcor2, Atl3, Slc3a2, Taf6l, Hnrnpul2, Ttc9c, Bscl2, Ints5, Eml3, Rom1, Dagla, Tmem132a, Patl1, Dtx4, Zfp91, Lpxn, Gm44505, Psat1, Cep78, C130060C02Rik, Gnaq, D030056L22Rik, Klf9, Ptar1,
Apba1, Fxn, Pum3, Rcl1, Jak2, Ric1, A930007I19Rik, Uhrf2, Sgms1, Sgms1os1, Minpp1, Gm54639, Rnls, Stambpl1, Pank1, Pcgf5, Tnks2, Btaf1, Marchf5, Cpeb3, Exoc6, Rbp4, Hells, Aldh18a1, Gm27042,
Ccnj, Zfp518a, Mir8092, Tm9sf3, Frat2, Pi4k2a, Hps1, Gm16244, Slc25a28, BC037704, Ndufb8, Slf2, Mrpl43, Twnk, Lzts2, Npm3, Gm15491, Ldb1, Nolc1, Fbxl15, Trim8, Nt5c2, Ina, Pdcd11, Atp5mk,
Neurl1a, Xpnpep1, Add3, Mxi1, Smc3, Rbm20, Pdcd4, Gpam, ENSMUSG00000118099, Zdhhc6, Vti1a, Dclre1a, Nhlrc2, Ccdc186, Atrnl1, Eno4, Nanos1, Grk5, Fam171a1, Nmt2, Suv39h2, Cdnf, Msantd7, Hspa14, ENSMUSG00000087355,
Frmd4a, Sephs1, Sec61a2, ENSMUSG00000085818, Usp6nl, ENSMUSG00000118578, Pfkfb3, Gm37975, Rbm17, Trdmt1, Hacd1, Mllt10, ENSMUSG00000086340, Dnajc1, Bmi1, Arhgap21, Gm13375, Pdss1, ENSMUSG00000069136, Acbd5, Ehmt1, Zmynd19, Pnpla7, Mrpl41, Nrarp,
Nelfb, Tprn, Anapc2, Ssna1, Grin1, Sapcd2, Edf1, Bmyc, Camsap1, Ubac1, Qsox2, Pmpca, Entr1, Sec16a, 0610009E02Rik, Egfl7, Gm20532, Agpat2, Dipk1b, Snora17, Snhg7os, Slc2a6, Vav2, Brd3os, Brd3,
Wdr5, Mrps2, Tsc1, Ddx31, Gtf3c4, Setx, Odf2, Sptan1, Dync2i2, Set, Pkn3, Zdhhc12, Zer1, Tbc1d13, Endog, Lrrc8a, ENSMUSG00000100747, Miga2, Crat, Ptpa, Ier5l, Ntmt1, Tor1b, Fnbp1, Fubp3,
Abl1, Nup214, Prrc2b, Pomt1, ENSMUSG00000086216, Uck1, Golga2, Swi5, Ciz1, Ptges2, St6galnac6, Fpgs, Lrsam1, Rpl12, Zbtb43, Mvb12b, Gapvd1, Fbxw2, Cntrl, Rab14, Ttll11, Rabgap1, Strbp, Nr6a1, Wdr38,
ENSMUSG00000085755, Rpl35, Arpc5l, Golga1, Qtman, Acvr2a, Orc4, Mbd5, Epc2, Mmadhc, Gm13483, Rbm43, Rif1, Arl5a, A430018G15Rik, Stam2, Fmnl2, Arl6ip6, Prpf40a, Nr4a2, Gpd2, ENSMUSG00000054181, Tanc1, Cd302, Psmd14,
Ttc21b, Cers6, Ssb, Mettl5, ENSMUSG00000085735, Ubr3, Gorasp2, Gm26558, Tlk1, Dcaf17, Mettl8, Slc25a12, Hat1, Metap1d, Pdk1, Map3k20, Cdca7, Wipf1, Chn1, Atf2, Lnpk, ENSMUSG00000087205, Mtx2, Agps, Osbpl6,
Prkra, Plekha3, Sestd1, Ube2e3, Itprid2, Nckap1, Nup35, Zc3h15, Fam171b, Selenoh, Zdhhc5, Slc43a1, Ssrp1, P2rx3, Fnbp4, Ptpmt1, ENSMUSG00000091037, Celf1, Slc39a13, Ckap5, Dgkz, ENSMUSG00000087018, Cry2, Ext2, Alkbh3,
Hsd17b12, Ttc17, Ldlrad3, Trim44, Nat10, Hipk3, Cstf3, Qser1, Eif3m, Kcna4, Bdnf, Lgr4, Lpcat4, Dph6, Gm13972, ENSMUSG00000099470, Spred1, Fam98b, Gpr176, Bahd1, Rad51, Rmdn3, Vps18, Mga, Stard9,
Tubgcp4, Zscan29, Map1a, Hypk, Serinc4, Golm2, Gm14019, Eif3j1, ENSMUSG00000104603, Spata5l1, Myef2, Dtwd1, Fam227b, Gabpb1, Usp8, Trpm7, Blvra, Dusp2, Zfp661, Mrps5, Mtln, Bcl2l11, Zc3h8, Zc3h6, Gm10762,
Ttl, ENSMUSG00000087151, Snord110, Vps16, Pced1a, Ubox5, Fastkd5, Slc4a11, Adissp, ENSMUSG00000087405, Cenpb, Ap5s1, Pank2, Tmem230, Gpcpd1, Mcm8, Trmt6, Crls1, Gm14104, Tmx4, Plcb1, Jag1, Tasp1, Macrod2, Kif16b,
Dstn, Rrbp1, Kat14, Pet117, Dtd1, Naa20, Insm1, Ralgapa2, Xrn2, Entpd6, Gins1, Ninl, Nsfl1c, Fkbp1a, ENSMUSG00000087433, Csnk2a1, Rbck1, H13, Pdrg1, Asxl1, 2500004C02Rik, Mapre1, Cbfa2t2, E2f1, Zfp341,
ENSMUSG00000097602, Chmp4b, Raly, Ahcy, ENSMUSG00000109877, Ncoa6, Trpc4ap, Edem2, Cpne1, Rbm12, Gm28036, Nfs1, Romo1, Phf20, Cnbd2, Scand1, Dlgap4, 4930405A21Rik, Tgif2, 5730471H19Rik, Rab5if, 5430405H02Rik, Ndrg3, Dsn1, Rbl1,
Rpn2, Mroh8, Tti1, Rprd1b, Snhg17, Snhg11, Ralgapb, Sack1d, Dhx35, Chd6, Gm45447, Srsf6, Mybl2, Fitm2, ENSMUSG00000053353, Ttpal, Sdc4, Sys1, Gm14302, Gm20458, Dnttip1, Wfdc3, Acot8, Zswim3, Ctsa,
Neurl2, Pcif1, Slc12a5, Ncoa5, Trp53rka, Sulf2, Arfgef2, Cse1l, Ddx27, Slc9a8, Rnf114, Snai1, Cebpb, Gm14321, Ptpn1, Nfatc2, Gm14261, Aurka, Cstf1, Bmp7, Rae1, Rbm38, Stx16, Gnas, Ppp1r3d,
Fam217b, Cdh4, Lsm14b, Psma7, Ss18l1, Hrh3, Rps21, Dido1, Ythdf1, Ppdpf, Gmeb2, Zgpat, Arfrp1, Zbtb46, Dnajc5, Uckl1, Zfp512b, Prpf6, Rgs19, Zfp704, Snx16, E2f5, Rbis, Ca2, Cyp7b1,
Pde7a, ENSMUSG00000048106, Hps3, Tbl1xr1, Gm43672, Nceh1, Eif5a2, 1700112D23Rik, Rpl22l1, ENSMUSG00000103827, Sec62, ENSMUSG00000097786, Prkci, Skil, Zmat3, Pik3ca, Ndufb5, Mrpl47, Pex5l, Fxr1, Gm43077, Ccna2, Trpc3, Spry1, Gm42922,
Abhd18, 6430590A07Rik, Larp1b, Pgrmc2, Jade1, ENSMUSG00000103843, D3Ertd751e, Sclt1, Noct, Elf2, 4930577N17Rik, Ndufc1, Naa15, Rab33b, Gm38160, Foxo1, Nhlrc3, Proser1, Exosc8, Alg5, Pfn2, Tsc22d2, Serp1, Eif2a, ENSMUSG00000106553,
Selenot, Siah2, 4930593A02Rik, Med12l, Gm43570, Mbnl1, P2ry1, ENSMUSG00000102564, Mme, Slc33a1, Tiparp, 4931440P22Rik, Ccnl1, Gm37305, Trim59, Ppm1l, B3galnt1, Nmd3, Golim4, Fnip2, 4930589L23Rik, Ppid, Pdgfc, Sfrp2, Tmem131l,
Sh3d19, Rps3a1, Gm37933, Lrba, Dclk2, Arhgef11, ENSMUSG00000093230, Nes, Mef2d, Pmf1, Mex3a, Khdc4, Gm43714, Msto1, Ash1l, Dap3, Rusc1, Hcn3, Scamp3, Mtx1, Krtcap2, Trim46, Slc50a1, ENSMUSG00000086389, Gm15417,
Cks1b, Shc1, Il6ra, Gm42809, Atp8b2, Tpm3, Jtb, Dennd4b, Slc27a3, Snapin, Snx27, Cgn, Rfx5, Zfp687, ENSMUSG00000085956, Gabpb2, Gm16740, Cdc42se1, Mllt11, Cers2, ENSMUSG00000093424, Rprd2, Prpf3, Gm26594, Anp32e

Transcription factor: Mycn (Mycn proto-oncogene, bHLH transcription factor)
